Organism: Homo sapiens
Source: Alliance of Genome Resources disease annotations
Evidence codes: IAGP association of genotype and phenotype; IEA electronic annotation

Associated genes (1):
- GJB6 (gap junction protein beta 6): implicated via orthology, IEA based on Gjb6 (Mmu) | implicated, IAGP

Disease: Clouston syndrome
An ectodermal dysplasia that is characterized by abnormalities of the hair, nails, and skin, with the teeth and sweat glands being unaffected and that has material basis in heterozygous mutation in the GJB6 gene, which encodes connexin-30, on chromosome 13q12.
Identifier: DOID:14693
Synonyms: autosomal dominant hidrotic ectodermal dysplasia; Clouston's hidrotic ectodermal dysplasia; Clouston's syndrome; Clouston Hidrotic Ectodermal Dysplasia; ECTD2; ECTODERMAL DYSPLASIA 2, CLOUSTON TYPE
Parent terms: is a autosomal dominant disease; is a ectodermal dysplasia
